GO term: GAIT complex
Species: Gallus gallus
Database: Gene Ontology annotations
Description: A protein complex which mediates interferon-gamma-induced transcript-selective translation inhibition in inflammation processes. The complex binds to stem loop-containing GAIT elements in the 3'-UTR of diverse inflammatory mRNAs and suppresses their translation by blocking the recruitment of the 43S ribosomal complex to m7G cap-bound eIF4G. In humans it includes RPL13A, EPRS, SYNCRIP and GAPDH; mouse complexes lack SYNCRIP.
Identifier: GO:0097452
Synonyms: gamma interferon-activated inhibitor of translation complex; IFN-gamma-activated inhibitor of translation complex
Parent terms: is a protein-containing complex
Aspect: cellular component
Evidence codes: IEA electronic annotation

Genes annotated directly (2):
- GAPDH (glyceraldehyde-3-phosphate dehydrogenase): part of, IEA
- EPRS (glutamyl-prolyl-tRNA synthetase): part of, IEA
